Pathway: BIOCARTA_MELANOCYTE_PATHWAY
Species: Rattus norvegicus
Database: MSigDB C2, Enrichment Map gene sets
Note: members projected from human orthologs

Genes (6):
- Creb1 (cAMP responsive element binding protein 1)
- Kitlg (KIT ligand)
- Rps6ka1 (ribosomal protein S6 kinase A1)
- Bcl2 (BCL2, apoptosis regulator)
- Kit (KIT proto-oncogene receptor tyrosine kinase)
- Mitf (melanocyte inducing transcription factor)
